Organism: Rattus norvegicus
Source: Gene Ontology annotations
Aspect: molecular function
Evidence codes: IBA biological aspect of ancestor; IEA electronic annotation; ISO sequence orthology

Genes annotated directly (2):
- Rfk: enables, IEA; ISO
- Rfk-ps3: enables, IEA; IBA

GO term: riboflavin kinase activity
Catalysis of the reaction: ATP + riboflavin = ADP + FMN + 2 H+.
Identifier: GO:0008531
Parent terms: is a kinase activity; is a phosphotransferase activity, alcohol group as acceptor
